Organism: Mus musculus
Source: Alliance of Genome Resources disease annotations
Evidence codes: IEA electronic annotation; TAS traceable author statement

Associated genes (8):
- Tubb6 (tubulin, beta 6 class V): implicated via orthology, IEA based on TUB2 (Sce)
- Tubb2b (tubulin, beta 2B class IIB): implicated, TAS (Tubb2b<brdp>) PMID:23727838 | implicated via orthology, IEA based on TUB2 (Sce), TUBB2B (Hsa)
- Tubb3 (tubulin, beta 3 class III): implicated via orthology, IEA based on TUB2 (Sce)
- Tubb1 (tubulin, beta 1 class VI): implicated via orthology, IEA based on TUB2 (Sce)
- Tubb5 (tubulin, beta 5 class I): implicated via orthology, IEA based on TUB2 (Sce)
- Tubb4b (tubulin, beta 4B class IVB): implicated via orthology, IEA based on TUB2 (Sce)
- Tubb2a (tubulin, beta 2A class IIA): implicated via orthology, IEA based on TUB2 (Sce)
- Tubb4a (tubulin, beta 4A class IVA): implicated via orthology, IEA based on TUB2 (Sce)

Shown not to apply (1):
- Tuba8 (tubulin, alpha 8): not implicated, TAS (Tuba8<tm1.2Ctpd>) PMID:28388629

Disease: complex cortical dysplasia with other brain malformations 7
A complex cortical dysplasia with other brain malformations that is characterized by abnormalities in coritcal brain development that has material basis in autosomal dominant inheritance of heterozygous mutation in the tubulin beta 2B class IIb (TUBB2B) gene on chromosome 6p25.
Identifier: DOID:0090132
Synonyms: CDCBM7; PMGYSA; polymicrogyria due to TUBB2B mutation; polymicrogyria, symmetric or asymmetric; TUBB2B-RELATED CORTICAL MALFORMATION
Parent terms: is a autosomal dominant disease; is a complex cortical dysplasia with other brain malformations
